# rectal cancer cell

Organism: Homo sapiens
Source: TISSUES (Jensen lab), knowledge channel; confidence from 1 to 5
Aspect: BrendaTissueOBO

Cancer cell of the rectum.

Genes annotated directly: confidence 4, UniProtKB-RC (114):
- MGLL (monoglyceride lipase)
- UBE2V1 (ubiquitin conjugating enzyme E2 V1)
- GTF2I (general transcription factor IIi)
- E2F3 (E2F transcription factor 3)
- FCGRT (Fc gamma receptor and transporter)
- RPS15A (ribosomal protein S15a)
- CACUL1 (CDK2 associated cullin domain 1)
- RPS6 (ribosomal protein S6)
- CLDN7 (claudin 7)
- KIF18A (kinesin family member 18A)
- B3GALT5 (beta-1,3-galactosyltransferase 5)
- ADGRE5 (adhesion G protein-coupled receptor E5)
- RPL9 (ribosomal protein L9)
- DDOST (dolichyl-diphosphooligosaccharide--protein glycosyltransferase non-catalytic subunit)
- ST7L (suppression of tumorigenicity 7 like)
- PTOV1 (PTOV1 extended AT-hook containing adaptor protein)
- CRYBG3 (crystallin beta-gamma domain containing 3)
- RAP1B (RAP1B, member of RAS oncogene family)
- WWOX (WW domain containing oxidoreductase)
- ASMTL (acetylserotonin O-methyltransferase like)
- ATG9A (autophagy related 9A)
- ANXA7 (annexin A7)
- NR4A1 (nuclear receptor subfamily 4 group A member 1)
- RPS29 (ribosomal protein S29)
- EIF6 (eukaryotic translation initiation factor 6)
- CARS2 (cysteinyl-tRNA synthetase 2, mitochondrial)
- CDH17 (cadherin 17)
- SLC35E1 (solute carrier family 35 member E1)
- ZG16 (zymogen granule protein 16)
- RNF40 (ring finger protein 40)
- CD44 (CD44 molecule (IN blood group))
- CLRN3 (clarin 3)
- CDC20 (cell division cycle 20)
- ABCB5 (ATP binding cassette subfamily B member 5)
- SLC25A3 (solute carrier family 25 member 3)
- ALAS1 (5'-aminolevulinate synthase 1)
- TYMS (thymidylate synthetase)
- RPL13 (ribosomal protein L13)
- GOLGA2 (golgin A2)
- FOXH1 (forkhead box H1)
- NOS2 (nitric oxide synthase 2)
- NOTUM (notum, palmitoleoyl-protein carboxylesterase)
- HEATR6 (HEAT repeat containing 6)
- HKDC1 (hexokinase domain containing 1)
- TGM2 (transglutaminase 2)
- PLCL1 (phospholipase C like 1 (inactive))
- MCMDC2 (minichromosome maintenance domain containing 2)
- ZZZ3 (zinc finger ZZ-type containing 3)
- DEAF1 (DEAF1 transcription factor)
- MYO10 (myosin X)
- RNGTT (RNA guanylyltransferase and 5'-phosphatase)
- RPS20 (ribosomal protein S20)
- CEACAM1 (CEA cell adhesion molecule 1)
- CAMLG (calcium modulating ligand)
- PYGB (glycogen phosphorylase B)
- IQCB1 (IQ motif containing B1)
- KLHL24 (kelch like family member 24)
- FTH1 (ferritin heavy chain 1)
- ITPA (inosine triphosphatase)
- MSL1 (MSL complex subunit 1)
- GSDMB (gasdermin B)
- NOXA1 (NADPH oxidase activator 1)
- SUMO1 (small ubiquitin like modifier 1)
- UMPS (uridine monophosphate synthetase)
- SLC11A2 (solute carrier family 11 member 2)
- NCF2 (neutrophil cytosolic factor 2)
- RPL3 (ribosomal protein L3)
- FAM156B (family with sequence similarity 156 member B)
- ANKRD34B (ankyrin repeat domain 34B)
- SRP14 (signal recognition particle 14)
- MRPL49 (mitochondrial ribosomal protein L49)
- IGF2BP2 (insulin like growth factor 2 mRNA binding protein 2)
- EFR3A (EFR3 homolog A)
- SMAD2 (SMAD family member 2)
- SRSF1 (serine and arginine rich splicing factor 1)
- CTNNB1 (catenin beta 1)
- B3GALT1 (beta-1,3-galactosyltransferase 1)
- TICRR (TOPBP1 interacting checkpoint and replication regulator)
- FAM156A (family with sequence similarity 156 member A)
- TMC5 (transmembrane channel like 5)
- PGK1 (phosphoglycerate kinase 1)
- BTF3 (basic transcription factor 3)
- CDK5RAP3 (CDK5 regulatory subunit associated protein 3)
- INTS8 (integrator complex subunit 8)
- PAXIP1 (PAX interacting protein 1)
- RPS3 (ribosomal protein S3)
- ASPM (assembly factor for spindle microtubules)
- CAD (carbamoyl-phosphate synthetase 2, aspartate transcarbamylase, and dihydroorotase)
- GAPDH (glyceraldehyde-3-phosphate dehydrogenase)
- AIG1 (androgen induced 1)
- RAN (RAN, member RAS oncogene family)
- UBE2S (ubiquitin conjugating enzyme E2 S)
- LARP1B (La ribonucleoprotein 1B)
- ABCE1 (ATP binding cassette subfamily E member 1)
- CLIC5 (CLIC family member 5)
- ZNF28 (zinc finger protein 28)
- B4DLE8_HUMAN
- PEX19 (peroxisomal biogenesis factor 19)
- MCRS1 (microspherule protein 1)
- ATIC (5-aminoimidazole-4-carboxamide ribonucleotide formyltransferase/IMP cyclohydrolase)
- VAV2 (vav guanine nucleotide exchange factor 2)
- RUVBL1 (RuvB like AAA ATPase 1)
- EREG (epiregulin)
- NDUFB9 (NADH:ubiquinone oxidoreductase subunit B9)
- SDAD1 (SDA1 domain containing 1)
- ANXA2 (annexin A2)
- NFKB1 (nuclear factor kappa B subunit 1)
- ABTB2 (ankyrin repeat and BTB domain containing 2)
- SULT1A1 (sulfotransferase family 1A member 1)
- CS (citrate synthase)
- NIP7 (nucleolar pre-rRNA processing protein NIP7)
- RPS8 (ribosomal protein S8)
- ANXA13 (annexin A13)
- TPD52 (tumor protein D52)

Identifier: BTO:0000193
Child terms with annotated genes: colorectal adenocarcinoma cell (77)
